# Dn Thymocyte (id:169)

Organism: Homo sapiens
Source: Enrichr library HuBMAP ASCT plus B augmented w RNAseq Coexpression
Set type: marker genes of a cell type
Resource: https://hubmapconsortium.github.io/ccf-asct-reporter/

Genes (110):
ACAP1, ARHGAP25, ARHGAP30, ARHGAP9, BCL11B, BIN2, C11orf21, CCR2, CD1A, CD1C, CD2, CD244, CD247, CD28, CD300A, CD34, CD3D, CD3E, CD3G, CD40LG, CD44, CD48, CD5, CD52, CD53,
CD6, CD7, CD8B, CD96, CST7, CTSW, CYTH4, CYTIP, DNTT, DOK2, DPEP2, EVI2B, FGR, GATA3, GIMAP1, GIMAP4, GIMAP5, GIMAP6, GIMAP7, GMFG, GNLY, GPR174, GRAP2, GZMA, GZMB,
GZMH, GZMK, HCST, ICOS, IKZF1, IL16, IL18RAP, IL2RG, ITGAL, ITGB2, JAML, KLRB1, LCK, LCP2, LSP1, LTB, MME, MYO1F, MYO1G, NKG7, P2RY10, PARVG, PIK3R5, PRF1, PSTPIP1,
PTCRA, PTPRC, PTPRCAP, PYHIN1, RAG2, RASAL3, S1PR4, SASH3, SELL, SELPLG, SH2D1A, SIRPG, SIT1, SLA, SLAMF6, SNX20, SPI1, TAGAP, TBC1D10C, TBX21, TCF7, THEMIS, TMC8, TNFSF8, TRAC,
TRAF3IP3, TRAT1, TRBC1, TRBC2, TRBV20-1, TRBV7-2, TRGC2, UBASH3A, WAS, ZAP70
